Organism: Homo sapiens
Source: KEA3, STRING library
Content: functional partners from STRING

Associated proteins (1287):
CTNNB1, STK10, CAMKV, PPM1F, PTPRE, PRKAG1, MC4R, PSKH2, GNAT2, SLC6A6, PTPRD, GPRC5B, PTPRR, PRKX, ARF4, SFPQ, ARL3, DUSP21, PAK1, PCSK9, RALA, RASL11A, PDLIM5, SKOR1, MAP3K12,
RAB11A, WDTC1, ARHGEF35, BUB1B-PAK6, CDKL4, PRKD1, CAT, MAP3K7, WDR31, TLCD3B, TIGD2, CDK2AP2, NCF4, PPP1CB, SHQ1, SNCA, IRAK1, FTSJ3, SRRM1, CRY1, GNB3, CENPBD1P, HOMER1, EGF, WSCD2,
MRTFA, PRKCE, AURKA, LDB3, SSH3, GLIS2, PDGFRA, PTPN9, TEAD3, GNAT3, GNA14, RAC2, GNAL, MEF2B, CDK18, NEK3, PFN4, COPS8, ARL8B, MALRD1, POLR2C, GTF3A, NTRK2, TXNDC11, RAB39B,
ARL6, RYK, DUSP18, CTF1, CUL3, TBC1D14, MAPK8IP3, CDK3, VPS4B, MAP2K1, ZBED3, MAP3K20, NOS1, CDKN2B, PDK4, AXL, PDLIM1, KCTD5, ARHGEF28, TMEM160, THBD, DUSP8, ARHGAP27, PDP1, UBE2R2,
RHOU, PTPA, SPRY2, ASB4, ZSWIM6, KDM8, RHOF, GNA12, AIMP1, ARL5A, AGTR1, IL2, ACVR2A, MAP3K1, RAB42, BUB3, TRIB2, MMP9, PTGFR, USP11, STK40, BHLHE41, CDC37, MYH1, SMG1,
ANKRD28, CHN1, SRF, PPARG, RND3, STUB1, QPCTL, NMRK1, MAPK1, RRAS, EIF4G3, NUBP2, ALAS2, ERAS, PDLIM3, TRIB1, TPTE, KLF9, PML, PKN1, PDK1, MGAT4A, DCLK1, NCEH1, RHOBTB1,
FGF2, PPP3R2, NOTCH1, WDR62, PCSK1, GCAT, CDC25B, CASP8, TMX1, DUSP5, PRKCI, IL4, EPHA4, MYC, DUSP23, HSF2, MAPK7, RHOBTB3, TESC, HDAC5, PHKG1, UHMK1, EPHA2, IREB2, RRAS2,
PFN1, STK33, STYXL1, NME8, CDK16, PPEF1, OXSR1, CSNK1A1L, GNB1, RNASEL, PIK3C2B, HEXIM1, TNNI3K, HSFX2, ROS1, TNS4, DUSP9, NIM1K, USP10, IRAK2, MBP, ACVR1, KCNC4, ATF3, KDM1A,
ARAP2, IP6K2, TAB1, GOLGA1, ACYP1, NR2F2, AKT3, NEGR1, PDK3, RHOD, POLR2B, PSMC4, RNF17, RAPGEF6, RHOH, KIFC2, CHKB, PTPRB, TGFBR2, PMCH, TDRD6, CSNK2A3, DOCK9, DSTYK, AKAP13,
MYH11, ARHGEF5, DAPK1, EOMES, DUSP1, BTBD3, PRKN, SPTLC1, MYH7B, SUB1, SELL, ELP1, DGKB, LINGO2, PTPN5, PRKACA, MAP3K14, DAPK2, EEF1A1, TP53, CDC42BPG, LIMK2, SIRT1, TIGD3, PGS1,
PHKG2, TH, HSP90AA1, FGD4, PPP1R42, VEGFA, NFATC4, ZFP36L2, CDK9, ECEL1, DNAJC27, M1AP, UCK2, PTPRF, SAG, RFLNA, DUSP6, MYBL1, HIF1A, RASL10A, SLC39A8, MUSK, ABL2, ACADS, TRAF4,
HSPA8, KSR1, PTPN2, DUSP29, PDIA3, MAPK9, RASL11B, ITPKB, MAPK4, NEK4, EXT1, EPHB3, TYRO3, ATCAY, BTBD9, TIGD7, SEPTIN12, MEF2C, COX6A2, DUSP15, TXNDC8, STK16, RABL2A, MYH3, SH2B1,
PAK4, PTK7, MAPK12, GADD45A, RERG, PRKCH, SLC30A5, GALNT10, RAPGEF1, C10orf67, MYH15, ANTXR2, NEK10, BATF2, MAPK6, RIPK4, SCAF8, SYNPO2L, PTPN4, CHP1, ARL17B, CDC42, BMPR1A, ARAP3, CCDC186,
MYH6, BYSL, CIB1, STK17B, RPS6KA3, PKDCC, ITSN1, NUBP1, ACADSB, DUSP4, KIF17, NTS, RAE1, LPXN, TDRD7, IFT25, SYNPO2, ERN2, AKT2, PPM1L, HSPBP1, CSNK2A2, EPHA3, CYCS, MAPKAPK2,
MAF, PTPRO, FGR, TBX15, PASK, DUSP13B, MAP3K3, GSK3A, RHOA, ZNF75D, BMPR2, AFG2A, CPLANE2, BFAR, MAP3K4, UBE2W, S1PR1, TOX3, DBN1, CSNK2B, HNRNPK, PAK3, PDP2, PDLIM7, NF1,
GNA11, PTPRA, NEK2, JUP, DOP1A, MAPK14, NUAK1, CDC14A, MAP2K3, DUSP7, ARL8A, DIRAS1, SPTLC2, AKAP1, ZNF254, POMC, RPS6KB2, ZDHHC18, STK25, PPP3CC, GSK3B, POLG2, PPP1R14B, PTPN18, CDKN2A,
IQCK, CAMK1G, EPHA1, PSTK, MEF2D, PLEKHG6, STK32A, PTPRS, FGD2, PDE3A, IP6K3, ZAP70, FANCG, PTPN11, TPTE2, RIPK1, GRB14, FAF1, KAT2B, PNCK, TMEM250, MAOB, GXYLT1, KEL, NUDT3,
STAT3, SLC11A2, RASL12, MAPK15, CREB5, JAK1, ACVR1B, MARS2, LTK, NFKB2, PIP5K1B, ZNF596, LRRC47, RAF1, MDK, PDCD10, DUSP19, CDK12, ECE1, TNFAIP3, KIF25, TMTC3, NDUFB4, LIF, PDIA5,
RAPGEF3, PHLPP1, MAP2K7, MAMDC4, NCOR2, NGF, MX1, PTPRC, NOS3, PIP5K1C, RIT1, SEC61B, SHANK2, NEK8, IKBKE, SGK1, VPS4A, MYH2, RAP2B, ASPM, RPS6KA1, IGF1R, SOX5, P4HB, CAMK4,
ZHX2, MET, MYH10, CD8A, BMPR1B, TIGD6, NCOA4, CDC5L, SHANK1, ACVR2B, MED1, SLC25A1, ARNT, RIPK3, ARHGEF3, ITPKC, RAC1, CSNK1D, MAP3K5, PIGG, SOS1, TNF, MAP3K8, RHOC, GRID1,
A1BG-AS1, PIM2, JRK, PPP1CC, RAB39A, ARRB2, STK38L, FGD3, HLF, CDKN2C, PTPRJ, RAB12, HCK, GIPR, TNFRSF1A, CAMK2D, PPTC7, PPM1A, PALMD, KRIT1, ARL4D, SOX6, MYH7, RPL27A, MYO18B,
PDLIM4, RAB11B, PIK3C2A, ARHGEF18, EP300, VAC14, BRDT, CDC37L1, MAP3K9, PPP3CA, EPHB4, TBK1, TYK2, CBL, TCF7L2, CIT, RHOJ, ZFP36L1, RHOQ, CCND1, HCRTR2, AKR7A2, ARHGEF15, APMAP, MAP3K19,
TIMELESS, PPP1CA, CACNB3, ADCY3, ATXN2L, ADCY6, MAP2K2, LRP1B, RAPGEF4, HOXB5, CSPP1, PDIA2, KIF6, GNAZ, HIF3A, IP6K1, HSP90AB1, S100B, ULK3, CDC25C, NF2, PCBP3, MYF6, KCNU1, PPP2CA,
CD300C, IL1B, TRAF5, RASD1, KREMEN1, PI4KA, MAGI3, CD36, PTPDC1, NOM1, ZYX, DIRAS3, PATJ, ATP2B3, PDPK1, FOS, BCKDK, CDKN3, CDK7, TSC1, MYBL2, ARHGEF2, TEAD4, RHOBTB2, PTPRK,
CHEK1, SNAPC3, ACVR1C, YARS1, PPM1K, BAD, IRAK3, RHOV, PTPRT, GAPDHS, CDK4, GRAP, CDK13, INPP1, FER, MYO16, DUSP2, ARRB1, PTPN12, CREB1, INSR, ARL11, MAP2K4, GGH, HELZ2,
EPHA8, MSRB3, SND1, CDC42BPB, ARL10, TMEM184B, SQSTM1, CDK10, PRKAA1, TMEM18, RPS6KB1, CAPS2, PTPN20, MYO18A, STKLD1, FRK, PTPN1, JAK2, KIFC3, ABCC9, MYO1B, STK11, GRM1, MAP3K2, PATL2,
PLEKHG7, PTPRM, VCL, PDIK1L, PKMYT1, TSSK4, ACVRL1, NCF1, ELF2, ASPSCR1, EPHA5, CAMK1D, CNNM2, SLC6A16, NFKB1, ABL1, PAK2, ROCK1, WARS2, GXYLT2, SLC4A7, LIMK1, MMEL1, RPTOR, ARL17A,
ERP44, ARL16, CNNM3, RACK1, BMAL1, ALK, CNKSR1, RHOG, KTN1, ARL5B, GPR37L1, ARHGEF11, TRIO, GATA2, MYLK4, PTPRN, CDKL2, RPS27A, NPPA, PLPP3, PATL1, TXN2, TMEM202, POC5, TIGD5,
PDIA4, NRXN3, JUN, CSK, EGFR, YWHAE, PKM, PTPRZ1, EPM2A, DBNL, WSCD1, MYCBP, SYK, DCST2, EPHA7, MYO9B, JAK3, PTK6, FES, ROR2, MAP3K13, TXN, ARF5, ASB13, ARHGEF19,
PSKH1, TSSK6, NUTF2, IRAK4, RESP18, DAPK3, ARL1, FGD1, CNNM4, MYH13, NFATC3, BRAF, STK32C, ITSN2, NEK1, MAP3K21, NTRK3, TRIB3, KSR2, CSNK1E, CHUK, JDP2, KEAP1, TNS1, ERBB4,
GATA4, MAPK11, GAPDH, NGEF, GNAT1, EIF3B, PLD1, ETV1, FASLG, PBK, FGFR4, LYPLAL1, RIPK2, CAMK2G, PPP5C, IDH3A, PRKACB, WEE2, TEAD1, AURKC, CALML4, FARSB, MOSPD2, FTL, HIC2,
DUSP3, MCL1, MKKS, PHEX, ATP2A3, FRMPD2, PCDHA3, NFATC2, PRKACG, RAC3, KCNS1, IPMK, TMX4, SOCS5, DIS3L, TERT, HSPB1, TMTC4, PDLIM2, TEAD2, KLF13, ANTXR1, H3-7, ACKR3, SPTLC3,
FTH1, HGF, STAT6, PTEN, PIK3C3, NUAK2, PDHA2, NMRK2, PRKCD, RHOT2, TGFB1I1, SGK3, ARAF, GPD1, PPM1G, SLX4IP, PTPRG, RALB, PARD6A, JAZF1, RASD2, PPEF2, PDK2, BTK, KRAS,
EPHA6, FOSL1, FN1, CDK14, CIB4, MDM4, FOSB, NFE2L2, SEPTIN2, FTO, MAPK8, PPP6C, NDFIP2, STK38, UCKL1, ARHGEF26, PER3, ADCY8, DLST, CASP3, APOBR, MYLK2, SGMS1, CXCR3, LCK,
ERN1, NTF3, KCTD2, RAB25, DSCR8, GP2, ERP27, EIF4G1, HRAS, CCM2, GNB5, MYH9, LGALS4, CDKAL1, IFNG, C15orf61, FOSL2, DUSP14, MATK, PHLPP2, MTIF3, AFG2B, SLC40A1, PDIA6, PPM1E,
GNAO1, MYF5, TSSK3, AURKB, ESPL1, ERBB3, PTPRN2, HSF4, MYL2, RPS6KA4, YES1, SRC, GNA15, MYOG, LSM1, AMHR2, NME9, STK39, ATF7, PTBP2, ETV5, ADCY10, MYO9A, GPHN, RHEB,
EFHB, BDNF, CDC42SE2, CDK17, BRD3, ENPP2, PTGES2, BMX, DNAH8, STYXL2, ARL4A, MAPKBP1, ATP2A1, PTPN22, MYO5B, PTPN13, ERBB2, TSSK2, DUSP28, MAPK3, RAP2C, PTPRU, RAB4A, HMGCR, PRKDC,
INSRR, MYOD1, FAIM2, GNAS, TEC, RAB2B, MOS, PRKAG3, BCL2L11, REM2, EPHB6, KLF2, MYH14, UCK1, EIF4G2, MAPK13, POGK, ARHGEF1, PTPN6, SEPTIN7, SPEG, DIS3, CCND2, EDN1, TRAF7,
TDRD15, ENO1, TNS3, TUB, MEF2A, MYH8, GRAPL, RAP2A, NTRK1, OBSCN, PPP4C, PSPC1, CDC34, PIKFYVE, BOLA2B, ZNF346, DUSP10, RAPGEF2, ICE2, CAPSL, GNAI1, MLKL, GRIN1, RPS6, DCLK3,
KCTD15, PRKAG2, NEK7, SSH2, RAB2A, PIP4K2A, GALK2, TRAF6, PTPN23, C1QTNF9, FANCL, ARF6, PTPN7, CAPS, PXN, DCLK2, CDC42BPA, DPP6, TMX3, TEN1-CDK3, NBN, ILK, MTOR, NPAS2, PIM1,
ITGAM, OLFM4, SULT2B1, NEK5, BRD2, PTPN14, CCDC15, EIF2A, GCH1, GPN2, ARL13B, PRKCZ, SEPTIN1, IL4R, PI4KB, CCM2L, GPR26, ZNF738, HUNK, MTCH2, TESK2, ZNF277, AKT1, BMAL2, COTL1,
PLD2, ARL4C, MST1R, CBFB, ZC2HC1A, TOX4, TESK1, TNS2, TFAP2B, SUCLG1, CPT1B, ADCY9, DNAJC10, RND2, POU6F2, AKAP6, INS, CADM2, SMAD3, ZNF239, STK32B, PIM3, DUSP22, MYH4, KREMEN2,
DIRAS2, BCL2L1, GNB4, ZFP64, TXK, HSF1, NBR1, SMARCB1, ESR1, HCRTR1, RERGL, GPD1L, PDILT, CDK1, ITK, FYN, LYRM9, CSNK2A1, ARF3, MIDN, ACO1, ALAS1, NET1, MAP3K10, GNA13,
CDC25A, WDR4, MAOA, JRKL, LRRK2, PTPRH, DMPK, ANAPC2, ARL15, LIMCH1, STYX, GNPDA2, RHOT1, BRD4, LYN, PAIP1, RHOB, PPP5D1P, DDX51, ARL9, SGK2, PTPN3, MME, AKAP7, PTPRQ,
MSRA, EPHB1, TXNDC16, MEIS1, PKN2, TIGD1, EFTUD2, TBC1D5, JKAMP, NCOA2, RAP1B, GLO1, RABL2B, PPP3R1, ADCK1, PFN2, PRDX5, AGBL5, ATF2, TIGD4, ARL5C, TDRD1, NEK9, VCAM1, CAMK2A,
ARF1, SKOR2, SEC16B, NEK11, GNAQ, GNAI3, PPP3CB, KLF1, BECN1, DUSP12, GNB2, PTPN21, DUSP26, PRKCQ, PIK3R4, TDRD5, CENPB, PPP2CB, RRAD, RALYL, DUSP16, CDK2, SDR39U1, PIP5K1A, UBE3A,
RASL10B, GNAI2, PARP1, PRKAA2, ZFP36, SOD1, NUBPL, ARL14, ROR1, TSSK1B, REM1, EPHB2, SSH1, TNFRSF21, PDHA1, MYB, VRK1, TSHR, PFDN5, POGZ, MELK, RPS6KA2, CDK6, GRB2, RHEBL1,
SRMS, TXNDC5, ARAP1, IKBKB, TRIM23, SEPTIN5, PCBP4, ROCK2, TXNDC2, MAPK10, PIP4K2C, STK17A, TXNDC9, PKN3, RAB14, PPM1N, TGFBR1, SCAF4, MERTK, CAMK1, RASSF1, NRAS, RAP1A, ZSWIM5, FBXL3,
PIK3C2G, SLK, FZR1, NR4A1, GEM, GRAP2, TFRC, HID1, DNAJC6, RND1, BATF, PCBP1, MARS1, IL6, ZNF75A, CHP2, HSFX1, TMEM86A, CDK5, KTI12, DYNC1H1, SPSB1, BATF3, IGF2R, ATAD2B,
KLF4, ECE2, RBM3, ARHGEF16, ANKK1, AP2M1, KIFC1, PP2D1, PIK3CG, BOLA2, ARHGEF12, TUSC1, GAK, WEE1, GART, CBLB, PI3, PPM1B, CYP24A1, FADD, PIP4K2B, ADCY5, DIS3L2, CDC14B, MYLK3,
SEPTIN9, LBX1, BLK, ZNF608, CDK15, GPD2, DAXX, MAPKAPK3, PIP5KL1, DECR1, MAP2K6, NEK6, CLK4, ILKAP, CD44, VCP, MAP3K11, CDC7, HPGDS, NT5C2, EPHA10, SEPTIN3, SEPTIN4, RIT2, MRAS,
PPM1D, PCBP2, FIZ1, CDH5, GRID2IP, ADCK2, LRRK1, XPO1, RAB4B, PIK3CA, PLEKHG5, ZC3H4

Kinase: MAP2K5 (mitogen-activated protein kinase kinase 5)
